progressive familial intrahepatic cholestasis 3
Rattus norvegicus, Alliance of Genome Resources disease annotations

A progressive familial intrahepatic cholestasis characterized by autosomal recessive inheritance of intrahepatic cholestasis and elevated serum GGT1 activity that has material basis in mutation in the ABCB4 gene on chromosome 7q21.12.

Identifier: DOID:0070223
Synonyms: ABCB4-related intrahepatic cholestasis; low gamma-GT familial intrahepatic cholestasis; MDR3 Deficiency; PFIC3; progressive familial intrahepatic cholestasis 3 (PFIC 3); progressive familial intrahepatic cholestasis 3 (PFIC3)
Parent terms: is a autosomal recessive disease; is a progressive familial intrahepatic cholestasis
Evidence codes: IEA electronic annotation

Associated genes (1):
- Abcb4 (ATP binding cassette subfamily B member 4): implicated via orthology, IEA based on ABCB4 (Hsa)
